GO term: cell wall macromolecule biosynthetic process
Species: Escherichia coli K-12
Database: Gene Ontology annotations
Description: The chemical reactions and pathways resulting in the formation of a macromolecule destined to form part of a cell wall.
Identifier: GO:0044038
Synonyms: cell wall macromolecule anabolism; cell wall macromolecule biosynthesis; cell wall macromolecule biosynthetic process at cellular level; cell wall macromolecule synthesis; cellular cell wall macromolecule biosynthetic process
Parent terms: is a macromolecule biosynthetic process; is a cell wall macromolecule metabolic process; part of cell wall biogenesis
Child terms with annotated genes: peptidoglycan biosynthetic process (45)
Aspect: biological process
Evidence codes: IBA biological aspect of ancestor; IDA direct assay

Genes annotated directly (2):
- mraY (phospho-N-acetylmuramoyl-pentapeptide-transferase): involved in, IBA
- wecA (UDP-N-acetylglucosamine--undecaprenyl-phosphate N-acetylglucosaminephosphotransferase): involved in, IDA PMID:11700352; IBA

Further genes annotated to more specific terms (44):
- mrdA (peptidoglycan DD-transpeptidase MrdA)
- alr (alanine racemase 1)
- mreD (cell shape determining protein MreD)
- ddlA (D-alanine--D-alanine ligase A)
- murA (UDP-N-acetylglucosamine 1-carboxyvinyltransferase)
- dacD (D-alanyl-D-alanine carboxypeptidase DacD)
- murD (UDP-N-acetylmuramoyl-L-alanine--D-glutamate ligase)
- murE (UDP-N-acetylmuramoyl-L-alanyl-D-glutamate--2,6-diaminopimelate ligase)
- murI (glutamate racemase)
- lpoB (outer membrane lipoprotein - activator of MrcB activity)
- ldtA (L,D-transpeptidase LdtA)
- pgpB (phosphatidylglycerophosphatase B)
- dacA (D-alanyl-D-alanine carboxypeptidase DacA)
- ddlB (D-alanine--D-alanine ligase B)
- ftsI (peptidoglycan DD-transpeptidase FtsI)
- ldtE (L,D-transpeptidase LdtE)
- mepA (peptidoglycan DD-endopeptidase/peptidoglycan LD-endopeptidase)
- glmU (fused N-acetylglucosamine-1-phosphate uridyltransferase and glucosamine-1-phosphate acetyltransferase)
- PBP1Balpha
- mreC (cell shape determining protein MreC)
- mltG (endolytic murein transglycosylase)
- mpl (UDP-N-acetylmuramate--L-alanyl-gamma-D-glutamyl-meso-2,6-diaminoheptanedioate ligase)
- mipA (MltA-interacting protein)
- ldtB (L,D-transpeptidase LdtB)
- mtgA (peptidoglycan glycosyltransferase MtgA)
- murF (UDP-N-acetylmuramoyl-tripeptide--D-alanyl-D-alanine ligase)
- yiaT (outer membrane protein YiaT)
- murB (UDP-N-acetylenolpyruvoylglucosamine reductase)
- murG (N-acetylglucosaminyl transferase)
- murJ (lipid II flippase MurJ)
- glmM (phosphoglucosamine mutase)
- rodZ (cytoskeleton protein RodZ)
- murC (UDP-N-acetylmuramate--L-alanine ligase)
- mrcA (peptidoglycan glycosyltransferase/peptidoglycan DD-transpeptidase MrcA)
- dacB (peptidoglycan DD-endopeptidase DacB)
- lpoA (outer membrane lipoprotein - activator of MrcA activity)
- ldtC (L,D-transpeptidase LdtC)
- ldtD (L,D-transpeptidase LdtD)
- ftsW (peptidoglycan glycosyltransferase FtsW)
- dacC (D-alanyl-D-alanine carboxypeptidase DacC)
- mrdB (peptidoglycan glycosyltransferase MrdB)
- ispU (ditrans,polycis-undecaprenyl-diphosphate synthase)
- mreB (dynamic cytoskeletal protein MreB)
- pbpC (peptidoglycan glycosyltransferase PbpC)
